# OVMIU

Organism: Homo sapiens
Source: Harmonizome dataset COSMIC Cell Line Gene CNV Profiles
Set type: cell line
Association: gene-cell line associations by copy number variation of gene across cell lines
Measurement: copy number variation by microarray

cell line derived from -666 (Catalogue of Somatic Mutations In Cancer)

High copy number (61):
CENPF, TCEA1, RP1, SOX17, MRPL15, LYPLA1, RGS20, LOC100287846, MCM4, PRKDC, CEBPD, MROH5, PTP4A3, LACTB2, LOC286190, GPR20, XKR9, NCOA2, TRAM1, MSC, STAU2-AS1, RDH10, RPL7, EYA1, STAU2,
SLC45A4, KCNB2, LOC100130301, CHRAC1, DENND3, AGO2, KCNK9, TRAPPC9, PTK2, COL22A1, FAM135B, GSDMC, CCDC26, LINC00861, LRATD2, UBE2V2, CLXN, PCAT1, PPDPFL, SNAI2, MIR1206, LOC100132891, MIR1208, MIR1205, MIR1207,
LINC02912, CCAT1, POU5F1B, HPYR1, DNAAF11, PHF20L1, TMEM71, TG, KCNQ3, MIR1204, PVT1

Low copy number (14):
DEFB4A, FAM90A10, FAM90A7, DEFB107B, SPAG11A, DEFB107A, DEFB105A, ZNF705B, SPAG11B, DEFB106A, DEFB104B, DEFB4B, DEFB103A, HCG4B
